Organism: Homo sapiens
Source: Harmonizome dataset Pathway Commons Protein-Protein Interactions
Set type: interacting protein
Association: protein-protein associations from low-throughput or high-throughput protein-protein interaction data
Measurement: association by data aggregation

Genes (5):
- CAV1 (caveolin 1)
- CDK2 (cyclin dependent kinase 2)
- PLSCR1 (phospholipid scramblase 1)
- TNFRSF14 (TNF receptor superfamily member 14)
- UBE2M (ubiquitin conjugating enzyme E2 M)

Gene list: PCED1A
PC-esterase domain containing 1A. The protein encoded by this gene is a member of the GDSL/SGNH superfamily. Members of this family are hydrolytic enzymes with esterase and lipase activity and broad substrate specificity. This protein belongs to the Pmr5-Cas1p-esterase subfamily in that it contains the catalytic triad comprised of serine, aspartate and histidine and lacks two conserved regions (glycine after strand S2 and GxND motif). A pseudogene of this gene has been identified on the long arm of chromosome 2. Alternative splicing results in multiple transcript variants that encode different protein isoforms. [provided by RefSeq, Sep 2012] (NCBI Entrez Gene Database, 64773)
Link: http://www.ncbi.nlm.nih.gov/gene/64773
